# mandibulofacial dysostosis, Guion-Almeida type

Organism: Saccharomyces cerevisiae S288C
Source: Alliance of Genome Resources disease annotations
Evidence codes: IEA electronic annotation; IMP mutant phenotype; ISS sequence or structural similarity

A syndrome characterized by progressive microcephaly, micrognathia, microtia, dysplastic ears, preauricular skin tags, speech delay, significant developmental delay, midface and malar hypoplasia.

Associated genes (1):
- SNU114 (U5 snRNP GTPase SNU114): implicated via orthology, IEA based on EFTUD2 (Hsa), Eftud2 (Mmu) | implicated, IMP PMID:32333448; ISS based on EFTUD2 (Hsa) PMID:32333448

Identifier: DOID:0080196
Synonyms: growth and mental retardation, mandibulofacial dysostosis, microcephaly, and cleft palate; mandibulofacial dysostosis-microcephaly syndrome; mandibulofacial dysostosis with microcephaly; MFDGA; MFDM; MFDM syndrome
Parent terms: is a autosomal dominant disease; is a intellectual disability; is a microcephaly; is a syndrome; is a Mandibulofacial Dysostosis
